Hereditary hemorrhagic telangiectasia
Homo sapiens, Enrichr library Rare Diseases GeneRIF Gene Lists

Set type: genes associated with a disease
Resource: https://www.ncbi.nlm.nih.gov/gene/about-generif

Genes (35):
- BMP10 (bone morphogenetic protein 10)
- PTEN (phosphatase and tensin homolog)
- ZYX (zyxin)
- SMAD4 (SMAD family member 4)
- TGFBR2 (transforming growth factor beta receptor 2)
- ACVRL1 (activin A receptor like type 1)
- BMPR1A (bone morphogenetic protein receptor type 1A)
- RASA1 (RAS p21 protein activator 1)
- PTPN14 (protein tyrosine phosphatase non-receptor type 14)
- MIR210 (microRNA 210)
- ATM (ATM serine/threonine kinase)
- F8 (coagulation factor VIII)
- TGFBR1 (transforming growth factor beta receptor 1)
- MGP (matrix Gla protein)
- DPP4 (dipeptidyl peptidase 4)
- GJA5 (gap junction protein alpha 5)
- ENG (endoglin)
- VEGFA (vascular endothelial growth factor A)
- NR1H2 (nuclear receptor subfamily 1 group H member 2)
- BMPR2 (bone morphogenetic protein receptor type 2)
- PEG10 (paternally expressed 10)
- MIR205 (microRNA 205)
- SP1 (Sp1 transcription factor)
- EPHB4 (EPH receptor B4)
- ADAM17 (ADAM metallopeptidase domain 17)
- GDF2 (growth differentiation factor 2)
- AKT1 (AKT serine/threonine kinase 1)
- SMAD1 (SMAD family member 1)
- ANGPT2 (angiopoietin 2)
- TGFB1 (transforming growth factor beta 1)
- HIF1A (hypoxia inducible factor 1 subunit alpha)
- CXCR4 (C-X-C motif chemokine receptor 4)
- CSNK2B (casein kinase 2 beta)
- MAPK8 (mitogen-activated protein kinase 8)
- EPHB2 (EPH receptor B2)
